# hsa-miR-4519

Organism: Homo sapiens
Source: Harmonizome dataset TargetScan Predicted Nonconserved microRNA Targets
Set type: microRNA
Association: target gene-microRNA associations predicted using nonconserved miRNA seed sequences
Measurement: association by computational motif search

Genes (413):
RNF113B, TAB2, ADGRV1, GLE1, HNMT, HRNR, BIRC6, RAPH1, SETD6, HMBS, IQUB, CD300LD-AS1, FPGT-TNNI3K, SLC6A16, BBS7, ITK, TINF2, LPAR3, COX4I1, CYB5D1, NHS, GREM2, IBTK, ASXL1, GCSH,
MTNAP1, MFAP1, UMODL1, GHITM, SLC39A3, LIPT2, YIPF6, ATP5MC3, SOSTDC1, FNDC9, AKR7L, GPCPD1, TSPAN3, CDC20B, USP33, PAQR3, SNAP91, TBCA, MMGT1, FNDC1, PAK5, CDC37L1, PIGL, EPX, FLOT1,
FKBP6, SLK, PAQR9, JADE1, CLEC10A, PTCHD4, CCDC141, CAP1, KRT39, HAVCR2, CLEC2D, PEX13, WASHC4, TMEM215, PKD1L2, SEPTIN7, MSL3, VPS41, MMP11, DCTD, HMGA2, EDNRB, SLITRK3, C3orf52, KCTD4,
LYNX1, CLCA2, NRG2, CISD3, GAL3ST3, RAB26, CIMIP6, VCF1, CDKN2A, WDR48, NOTCH4, VPS13A, SLC9A9, NRARP, DDHD2, ADGRG2, RIOX1, GNMT, PIMREG, ANKRD27, TUBGCP3, ELK4, HECTD2, ST8SIA3, PDE11A,
FAM111B, NKAIN2, IQGAP2, SEPTIN2, KSR1, PRKAB2, SNX24, ABCG5, FHDC1, GHDC, LYAR, AHR, ZSCAN22, UBXN4, SIGLEC10, FAM161A, AHCTF1, HACE1, NUB1, LOC100132146, PCM1, WFS1, ATP5MJ, ITGA1, ZC2HC1C,
ZNF12, PATZ1, FNBP1L, SMLR1, SLC1A1, HTN3, WDR20, TRAF4, EFEMP1, REPS2, SDK2, RRN3, WDR33, PLA2G4F, ZNF22-AS1, PEX7, BTBD7, SYNDIG1, HTN1, DSG1, FAM78A, SLC16A7, SYT15, METAP1, FAXC,
ERO1A, RNASEH2B, SLAIN1, GRTP1, TPCN1, BEX4, SORD, TRIT1, INSC, SNX16, ACADSB, GLYATL3, NR1D2, METTL8, SLC13A1, PCDH15, CDKN1B, SUCLG2, ADAMTS5, AFG2A, TRMT61B, MUC20, RASA4, NOL10, DENND6A,
TET1, ANKRD44, MPP2, LINC02877, STEEP1, TMEM184C, GORASP1, PCDH7, TRPM8, DNAJC27, ARPC5, MESP2, SEMA6D, SLC16A3, EIF2B1, GXYLT1, HARS2, DNM3, FGF14, ALPK1, PXDC1, CTLA4, NT5C1B, RANBP17, FSTL5,
C15orf40, PLA2G12A, PLIN2, UBE2E1, CIMIP2A, NR2C1, TBP, ZNF2, PPFIBP1, NGFR, KANSL1L, CACNB2, PPP1R3D, TBC1D8B, MYO5B, FKBP4, MCEE, ADIPOQ, FKBP5, NUP62CL, ANK3, EMB, CPT1A, ZNF805, GRHL2,
VPS39, SND1, MASP2, SUMO1, IDO2, C1QTNF9, DEGS1, ZMPSTE24, ARSJ, RIMOC1, NIPSNAP3B, PEAR1, TBCE, CELF3, SNAP23, SLMAP, PRKG2, LY9, KLHDC8B, RRM1, RABIF, SLC8B1, BRI3, FTSJ3, FAM193B,
SMR3B, IGF2BP1, CLASP2, SREK1, FOXP2, RGS5, MATCAP2, UBE2D2, TJP1, IKBKE, CALD1, SLC33A1, ZNF18, PSEN1, SLC12A1, SRSF4, OLFML3, PEX5, KCNJ16, MTMR7, CBLN1, ENPP6, HHIPL2, OBI1, FYCO1,
CYP39A1, USP35, GJB3, LHX4, FAM149A, TRNAU1AP, IHO1, FGR, ZNF792, LMO3, FHL5, ABHD13, ASB7, EMC10, ST13, GPR63, GIGYF2, FAM222B, SUOX, DNPH1, TMPRSS11BNL, SNTB2, C3orf70, PSMD9, MATN3,
WSB1, PRLR, NSUN7, YOD1, RTL4, GYG1, FOXD4L5, FOXD4L4, SHOC2, STEAP2, COLGALT1, SPOPL, TCEAL7, ACSL5, S100B, TK2, UBE2J1, MAPKAPK3, TOX4, IST1, KCNAB1, GRK3, TMEM196, LINC02872, TMEM207,
HOXD8, TMOD3, NIPAL3, MRPL10, ARL17A, SACM1L, C1orf35, ZNF41, TM4SF1, APOA5, CYRIA, PM20D1, NPSR1, DBX2, KCNJ15, ADCK1, FAM120A, HDAC8, SPIN4, PATE3, YWHAH-AS1, SLC17A5, LRRC3B, ANGPTL1, SGCB,
H2AC4, TMEM35B, ITPA, GSKIP, KRTAP8-1, ENTREP1, MRO, CHP1, KLF9, CD8B, NMT2, ZNF322, MMS22L, TMEM108, ODAD1, GDAP2, MALL, PLAA, COCH, LPXN, HEATR5A, GRB2, MXD1, SETDB2, SIRT5,
STX7, MARK1, CYP4A11, PKD1, SLC2A4, BIRC2, TRPC5OS, AMBN, PRPF40A, APLP2, SLC24A3, SLC5A7, SIPA1L1, RPIA, ZYG11B, FCGR2A, TMEM97, IL33, HDAC9, NYAP2, YTHDF3, GLS2, DOP1A, TREM2, PHETA1,
UCHL5, ITPRID2, INTS3, ZNF483, KDM2B, FAHD1, WBP2, URM1, ZNF662, BAALC, SPIN1, KRT6B, MTFMT

Link: http://www.targetscan.org/cgi-bin/targetscan/vert_70/targetscan.cgi?mirg=hsa-miR-4519
